Organism: Mus musculus
Source: Gene Ontology annotations
Aspect: biological process
Evidence codes: IEA electronic annotation; ISO sequence orthology

Genes annotated directly (1):
- Slc1a4 (solute carrier family 1 (glutamate/neutral amino acid transporter), member 4): involved in, IEA; ISO

GO term: hydroxyproline transport
The directed movement of hydroxyproline into, out of or within a cell, or between cells, by means of some agent such as a transporter or pore.
Identifier: GO:0034589
Synonyms: 4-hydroxyproline transport
Parent terms: is a amino acid transport; is a carboxylic acid transport; is a modified amino acid transport
